Organism: Mus musculus
Source: Gene Ontology annotations
Aspect: molecular function
Evidence codes: IEA electronic annotation; ISO sequence orthology; ISS sequence or structural similarity

Genes annotated directly (5):
- Slc22a1 (solute carrier family 22 (organic cation transporter), member 1): enables, ISS; IEA; ISO
- Slc22a2 (solute carrier family 22 (organic cation transporter), member 2): enables, ISS; IEA; ISO
- Slc45a4 (solute carrier family 45, member 4): enables, ISS; ISO
- Slc47a1 (solute carrier family 47, member 1): enables, ISS; IEA; ISO
- Slc47a2 (solute carrier family 47, member 2): enables, ISO

Further genes annotated to more specific terms (2):
Atp13a3, Atp13a4

GO term: putrescine transmembrane transporter activity
Enables the transfer of putrescine from one side of a membrane to the other. Putrescine is 1,4-diaminobutane, the polyamine formed by decarboxylation of ornithine and the metabolic precursor of spermidine and spermine.
Identifier: GO:0015489
Parent terms: is a polyamine transmembrane transporter activity
Child terms with annotated genes: ABC-type putrescine transporter activity (2)
